Organism: Homo sapiens
Source: CellMarker 2.0
Tissue: Prefrontal cortex
Condition: normal

Marker genes (3):
- BCL11B (BCL11 transcription factor B): reported as CTIP2; experiment (PMID 34599305)
- BCLL11B: experiment (PMID 34599305)
- TBR1 (T-box brain transcription factor 1): experiment (PMID 34599305)

Cell type: Deep layer cell, Prefrontal cortex
Papers: Regulation of prefrontal patterning and connectivity by retinoic acid. Nature 2021 (PMID 34599305)
